sulfamethoxazole
Homo sapiens, DSigDB

Evidence: approved drug, PubChem bioassay activity

Targets (1):
- ABCB1 (ATP binding cassette subfamily B member 1)
